Organism: Homo sapiens
Source: Human Phenotype Ontology gene annotations

Genes with this phenotype in their diseases (1):
- RUNX1 (RUNX family transcription factor 1): hereditary thrombocytopenia and hematological cancer predisposition syndrome associated with RUNX1 (OMIM:601399)

Phenotype: Abnormal alpha granule content
A deviation from the normal contents of the platelet alpha granules, which normally contain hemostatic proteins such as fibrinogen, von Willebrand factor, and growth factors such as platelet-derived growth factor.
Identifier: HP:0012527
Parent terms: is a Abnormal alpha granules
